# decreased susceptibility to Togaviridae infection induced morbidity/mortality

Organism: Mus musculus
Source: Mouse Genome Informatics, Mammalian Phenotype annotations of single-gene genotypes

decreased likelihood that an organism will display the expected moribund state caused by a Togaviridae infection or from components of or toxins produced by a virus from this Family

Genes whose perturbation gives this phenotype (2):
- Socs1 (suppressor of cytokine signaling 1): Socs1<tm1Wehi>/Socs1<tm1Wehi> PMID:10490099
- Il1b (interleukin 1 beta): Il1b<tm1Lvp>/Il1b<tm1Lvp> PMID:9971844

Identifier: MP:0031041
Synonyms: increased resistance to Togaviridae infection induced morbidity/mortality; reduced sensitivity to Togaviridae infection induced morbidity/mortality
Parent terms: is a decreased susceptibility to Togaviridae infection; is a decreased susceptibility to Riboviria infection induced morbidity/mortality
